# renal hypomagnesemia 3

Organism: Homo sapiens
Source: Rat Genome Database disease ontology annotations
Evidence codes: IAGP association of genotype and phenotype; ISS sequence or structural similarity

A hypomagnesemia characterized by autosomal recessive inheritance of excessive urinary Ca(2+) and Mg(2+) excretion that has material basis in homozygous or compound heterozygous mutation in the CLDN16 gene on chromosome 3q28.

Genes annotated directly (1):
- CLDN16 (claudin 16): IAGP from ClinVar; IAGP from OMIM; IAGP from ClinVar PMID:10390358; 3 more

Identifier: DOID:0060880
Synonyms: CLDN16-RELATED CONDITION; familial primary hypomagnesemia with hypercalciuria and nephrocalcinosis without severe ocular involvement; FHHNC without severe ocular involvement; HOMG3; primary hypomagnesemia due to defect in renal tubular transport of magnesium; renal hypomagnesemia type 3
Parent terms: is a primary hypomagnesemia
